Leber congenital amaurosis 13
Homo sapiens, GenCC gene-disease validity submissions

Identifier: MONDO:0012990

Genes (1):
- RDH12 (retinol dehydrogenase 12): strong (autosomal recessive, Labcorp Genetics (formerly Invitae)) PMID:17964524 PMID:22065924; strong (autosomal dominant, Labcorp Genetics (formerly Invitae)) PMID:18779497 PMID:32322264; definitive (autosomal recessive, G2P) PMID:15258582 PMID:15322982; definitive (autosomal recessive, Natera); 1 more
